# ALPHA-THUJAPLICIN

Organism: Homo sapiens
Source: Probes & Drugs

Targets (4):
- PPO1: biochemical pActivity 5.02
- PPO2: biochemical pActivity 5.02
- PPO3: biochemical pActivity 5.02
- PPO4: biochemical pActivity 5.02
